Organism: Macaca mulatta
Source: Gene Ontology annotations
Aspect: molecular function
Evidence codes: IBA biological aspect of ancestor; IEA electronic annotation

Genes annotated directly (1):
- RETSAT (retinol saturase): enables, IEA; IBA

GO term: all-trans-retinol 13,14-reductase activity
Catalysis of the reaction: all-trans-13,14-dihydroretinol + A = all-trans-retinol + AH(2). Note that this reaction has only been observed to occur in the opposite direction.
Identifier: GO:0051786
Synonyms: (13,14)-all-trans-retinol saturase activity; all-trans-13,14-dihydroretinol:acceptor 13,14-oxidoreductase activity; all-trans-retinol:all-trans-13,14-dihydroretinol saturase activity
Parent terms: is a oxidoreductase activity, acting on the CH-CH group of donors
